Organism: Rattus norvegicus
Source: miEAA, GO Annotations indirect mature

microRNAs (3):
rno-miR-1-3p, rno-miR-320-3p, rno-miR-206-3p

microRNA set: prostate epithelial cord arborization involved in prostate glandular acinus morphogenesis (GO:0060527)
